GO term: NADH dehydrogenase (quinone) (non-electrogenic) activity
Species: Canis lupus familiaris
Database: Gene Ontology annotations
Description: Catalysis of the reaction: NADH + H+ + a quinone = NAD+ + a quinol.
Identifier: GO:0050136
Parent terms: is a NADH dehydrogenase activity; is a NAD(P)H dehydrogenase (quinone) activity
Aspect: molecular function
Evidence codes: IEA electronic annotation

Genes annotated directly (1):
- NQO1 (NAD(P)H quinone dehydrogenase 1): enables, IEA
